# GOBP_CELL_VOLUME_HOMEOSTASIS

Organism: Mus musculus
Source: MSigDB 2026.2.Mm, GO biological process

cell volume homeostasis

Members (34):
Slc12a1 Stk39 Kcnma1 Slc12a6 Slc12a7 Clns1a Wnk1 Wnk3 Cln3 Kcnn4 Add1 Sct Sctr E2f4 Abcb8 P2rx7 Ccdc51 Aqp1 Aqp11 Npm1 Slc12a2 Slc6a12 Aqp4 Lrrc8e Shank3
Gprc5b Gnb3 Fshr Oxsr1 Aqp2 Ano6 Aqp12 Lrrc8a Anxa7

Exact source: GO:0006884
